# MP:0010123 increased bone mineral content

Organism: Mus musculus
Source: Enrichr library MGI Mammalian Phenotype 2017
Set type: genes associated with a phenotype

Genes (94):
- Adam17 (a disintegrin and metallopeptidase domain 17)
- Afap1l2 (actin filament associated protein 1-like 2)
- Ager (advanced glycosylation end product-specific receptor)
- Ahcyl1 (S-adenosylhomocysteine hydrolase-like 1)
- Ank (progressive ankylosis)
- Ap4e1 (adaptor-related protein complex AP-4, epsilon 1)
- Arrdc1 (arrestin domain containing 1)
- Atp8b2 (ATPase, class I, type 8B, member 2)
- Bhlhe40 (basic helix-loop-helix family, member e40)
- Bzw2 (basic leucine zipper and W2 domains 2)
- Ca7 (carbonic anhydrase 7)
- Cacna1s (calcium channel, voltage-dependent, L type, alpha 1S subunit)
- Cd14 (CD14 antigen)
- Chd2 (chromodomain helicase DNA binding protein 2)
- Cln6 (ceroid-lipofuscinosis, neuronal 6)
- Col1a2 (collagen, type I, alpha 2)
- Crybb3 (crystallin, beta B3)
- Ctsk (cathepsin K)
- Cttnbp2 (cortactin binding protein 2)
- Cyba (cytochrome b-245, alpha polypeptide)
- Dgcr2 (DiGeorge syndrome critical region gene 2)
- Dnajb3 (DnaJ heat shock protein family (Hsp40) member B3)
- Gpt (glutamic pyruvic transaminase, soluble)
- Dscc1 (DNA replication and sister chromatid cohesion 1)
- Dsg1a (desmoglein 1 alpha)
- Entpd6 (ectonucleoside triphosphate diphosphohydrolase 6)
- Eps8l3 (EPS8-like 3)
- Fkbp11 (FK506 binding protein 11)
- Fnbp1l (formin binding protein 1-like)
- Foxj3 (forkhead box J3)
- Frzb (frizzled-related protein)
- Hdac6 (histone deacetylase 6)
- Hyal4 (hyaluronoglucosaminidase 4)
- Il6st (interleukin 6 signal transducer)
- Kcnj3 (potassium inwardly-rectifying channel, subfamily J, member 3)
- Kif3b (kinesin family member 3B)
- L3mbtl2 (L3MBTL2 polycomb repressive complex 1 subunit)
- Leprot (leptin receptor overlapping transcript)
- Lrrk1 (leucine-rich repeat kinase 1)
- Macrod2 (mono-ADP ribosylhydrolase 2)
- Map3k1 (mitogen-activated protein kinase kinase kinase 1)
- Mast2 (microtubule associated serine/threonine kinase 2)
- Mindy1 (MINDY lysine 48 deubiquitinase 1)
- Mstn (myostatin)
- Mturn (maturin, neural progenitor differentiation regulator homolog (Xenopus))
- Nos1 (nitric oxide synthase 1, neuronal)
- Nptn (neuroplastin)
- Nr1d1 (nuclear receptor subfamily 1, group D, member 1)
- Osbpl3 (oxysterol binding protein-like 3)
- Pard6a (par-6 family cell polarity regulator alpha)
- Pcdh18 (protocadherin 18)
- Pclaf (PCNA clamp associated factor)
- Pcsk5 (proprotein convertase subtilisin/kexin type 5)
- Pde8a (phosphodiesterase 8A)
- Pdyn (prodynorphin)
- Pkp4 (plakophilin 4)
- Tep1 (telomerase associated protein 1)
- Ptpn3 (protein tyrosine phosphatase, non-receptor type 3)
- Ptpn5 (protein tyrosine phosphatase, non-receptor type 5)
- Pyy (peptide YY)
- Rimklb (ribosomal modification protein rimK-like family member B)
- Rnf10 (ring finger protein 10)
- Rnf38 (ring finger protein 38)
- Rrm2 (ribonucleotide reductase M2)
- Rsf1 (remodeling and spacing factor 1)
- Rspo1 (R-spondin 1)
- Satb1 (special AT-rich sequence binding protein 1)
- Sdhc (succinate dehydrogenase complex, subunit C, integral membrane protein)
- Sgms1 (sphingomyelin synthase 1)
- Sik1 (salt inducible kinase 1)
- Slc44a1 (solute carrier family 44, member 1)
- Snap29 (synaptosomal-associated protein 29)
- Sost (sclerostin)
- Sostdc1 (sclerostin domain containing 1)
- Spns2 (SPNS lysolipid transporter 2, sphingosine-1-phosphate)
- Ssbp2 (single-stranded DNA binding protein 2)
- Stag3 (STAG3 cohesin complex component)
- Stx16 (syntaxin 16)
- Tceal5 (transcription elongation factor A (SII)-like 5)
- Tcf7l2 (transcription factor 7 like 2, T cell specific, HMG box)
- Tcirg1 (T cell, immune regulator 1, ATPase, H+ transporting, lysosomal V0 protein A3)
- Tfeb (transcription factor EB)
- Thbs1 (thrombospondin 1)
- Thra (thyroid hormone receptor alpha)
- Tlr4 (toll-like receptor 4)
- Tmem64 (transmembrane protein 64)
- Tnfrsf9 (tumor necrosis factor receptor superfamily, member 9)
- Tnfsf11 (tumor necrosis factor (ligand) superfamily, member 11)
- Tyrobp (TYRO protein tyrosine kinase binding protein)
- Ush1c (USH1 protein network component harmonin)
- Vangl1 (VANGL planar cell polarity 1)
- Wdr37 (WD repeat domain 37)
- Zfp14 (zinc finger protein 14)
- Zhx3 (zinc fingers and homeoboxes 3)
